Organism: Caenorhabditis elegans
Source: Alliance of Genome Resources disease annotations
Evidence codes: IEA electronic annotation; IMP mutant phenotype

Associated genes (3):
- cct-7 (T-complex protein 1 subunit eta): implicated via orthology, IEA based on CCT7 (Dme)
- hars-1 (Histidine--tRNA ligase): implicated, IMP PMID:22930593; IMP PMID:26072516
- cct-5 (T-complex protein 1 subunit epsilon): implicated via orthology, IEA based on CCT5 (Dme)

Disease: sensory peripheral neuropathy
A neuropathy that involves damage to sensory nerves of the peripheral nervous system.
Identifier: DOID:2491
Synonyms: sensory neuropathy
Parent terms: is a polyneuropathy; is a neuropathy
